basal cell carcinoma
Homo sapiens, Harmonizome dataset GWASdb SNP-Disease Associations

A malignant skin neoplasm that seldom metastasizes but has potentialities for local invasion and destruction. Clinically it is divided into types: nodular, cicatricial, morphaic, and erythematoid (pagetoid). They develop on hair-bearing skin, most commonly on sun-exposed areas. Approximately 85% are found on the head and neck area and the remaining 15% on the trunk and limbs. (From DeVita Jr et al., Cancer: Principles & Practice of Oncology, 3d ed, p1471). (Experimental Factor Ontology, EFO_0004193)

Link: http://jjwanglab.org/gwasdb/gwasdb2/gwasdb2/go_trait/DOID:2513
Set type: disease
Association: gene-disease associations by manual GWAS curation
Measurement: genetic association by data aggregation from genome-wide association and other genetic association studies

Genes (5):
MC1R CLPTM1L PADI6 TP53 UBAC2
